Hdac2 (histone deacetylase 2)
Mus musculus, ChIP-Atlas target genes

Method: ChIP-seq peaks within 1 kb of the transcription start site, averaged over public experiments; at most 1,000 genes are listed

Genes ranked by mean peak score (1000):
Npas4, Cacng2, Sspn, Hjurp, A730008H23Rik, Slc39a13, Vstm2l, Dynlt2a2, Dynlt2a3, Tcte3, Ermardl1, Ermardl2, Ccdc107, Esco1, Ermard, Asmt, Gtf2h3, Eif2b1, Dazap1, Nup107, Opn3, Cyb5r4, Nolc1, Anks3, Dnaaf8,
Zfpl1, Cdca5, Ndufv1, Snrpc, Cdk11b, Tinf2, Yeats4, Mtmr10, Gle1, Xkr7, Zfand2a, Vps33a, Nup214, Kifc5b, Nup133, Fancd2, Emc3, Kifc1, Mterf1a, Gpn3, Fam216a, Mterf1b, Med6, Mindy2, Nuf2,
Saxo6, Rps29, Yif1a, Celsr3, Nme1, Cpsf1, Trmt61a, Ube2q1, Eprs1, Rrp1, Ddx55, Tfip11, Trappc9, Dhx16, Ddx20, Mis18bp1, Msh6, Kctd5, Zfp41, Cenpw, Sde2, Pcbp2, Uchl5, Ro60, Usp8,
Hspa4, Rpusd2, Disp2, Vps29, Rad9b, Ssbp1, Zc3h3, Mfsd8, Abhd18, Wdr70, Tatdn3, Nsl1, Aasdh, Asb1, Tbc1d23, Nat10, Ctcf, Mtmr14, Rtbdn, Acad9, Cox18, Dhx8, Htra2, Dhodh, Clptm1l,
Pou2f1, Map4, Twnk, Pigg, Mrpl43, Limk1, Uvssa, Iqsec3, Esyt2, Chlsn, Psmb2, Tnfaip1, Ift20, Whr1, Dxo, Hif1an, Dguok, Rtf2, Ctnnbl1, Wdr27, 1600012H06Rik, Dcp1a, Snx11, Hyou1, Naa40,
Rbm48, Pex1, Mief1, Dnajc30, Bud23, Cyren, Ilrun, Rap1b, Trip4, Ubac2, Pex3, Adat2, Snrnp200, 1810024B03Rik, Taco1, Rpl9, Lias, Prkrip1, Vps26c, Erlin2, Fasn, Rab8a, Nol8, Cenpp, Ndc80,
Man1b1, Naa35, Spty2d1, Vps18, Psme3, Arih1, Ankrd24, Synj1, Mrps18c, Helq, Vps51, Mettl1, Eef1akmt3, Nup54, Yif1b, Gins4, Zfat, Trmt44, Inpp5k, Faf1, Sirt6, Top3b, Mtf2, Ing3, Epg5,
Scrib, Thoc1, Rwdd1, Xtbd1, Thg1l, Lsm5, Mcrs1, Mrpl44, Sez6l2, Asphd1, Snd1, Emc7, Ncbp2, Ncbp2as2, Dynlt1b, Rfc4, Timm13, Hilpda, Wdr74, Isy1, Ube3c, Cnot10, Gorasp2, Mdn1, Ccdc86,
Kif20b, Pts, Mtrex, Dhx29, Dgat1, Smu1, Mrpl30, Mitd1, Gm13285, Micu2, Uspl1, Fra10ac1, Prpf19, Ehd1, AW549877, Wdr45b, Rsrc2, Kntc1, Hint3, Atg5, Golga7b, Cpsf6, Ap1g1, A130010J15Rik, Ap5z1,
Mrps33, Cdc5l, Ss18l2, Polr2e, Wdr90, Gm13290, Gm13289, Sec31a, Wdr36, Tpx2, Senp2, Txnl4b, Dhx38, Trmt6, Mcm8, Atg16l1, Trmt2a, Ranbp1, Otud6b, Psmd12, Pyroxd1, Ppp1r11, Pfas, Pom121, Polr2j,
Slc35e1, Kxd1, Ift46, E2f5, Hmgn1, Tubgcp6, Psmd3, Anapc10, Abce1, Slc35a1, Thumpd3, Nagk, Mybl2, Cenpu, Utp20, Pemt, Zfp142, Bcs1l, Spg11, Lmbr1l, Tma16, Haus6, Slc33a1, Adnp, Mdm2,
Cebpzos, Cmtr2, Yars1, S100pbp, Btbd8, Cfap20, Lonp1, Catsperd, Ssna1, Anapc2, Tbc1d14, Prpf38a, Orc1, Vac14, Ndufs7, Utp25, Slc39a3, Birc5, Polr1b, Htt, Rmnd1, Dcph1, Spout1, Rapgef6, Mtg1,
Skic2, Pcgf5, Nelfe, Glra1, Sf3a3, Hinfp, U2surp, Med23, Pelp1, Rpl27, Usp20, BC005624, Btbd9, Tmem198, Chpf, Ist1, BC004004, Pigm, Nup155, Atg7, Sf3b5, Chd8, Fdxacb1, Cfap68, Pomp,
Kif15, 1110059G10Rik, Srrd, Hps4, Noc4l, Ddx51, Polq, Tut1, BC003965, Akap11, Hps3, Pbld2, Hnrnph3, Diaph1, Mettl18, BC055324, Calu, Rbm34, Tbcd, Wdr4, Entpd7, Cltc, Cdc6, Slc25a26, Mtmr6,
Ccdc126, Zfp622, Fbxw7, Rtel1, Vta1, Atp6v1c1, Krr1, Ndufa9, Sap30bp, Recql5, Ndufaf7, Cebpz, Mrpl45, Utp3, Med18, Nubp1, Abcc10, Dus2, Ddx28, Snap25, Atf7, Stat1, Ppwd1, Mcm7, Nopchap1,
Cenpk, Ap4m1, Ube2n, Trmt5, Slc38a6, Tmed2, Cops8, Recql4, Lrrc14, Magohb, Myo9b, Haus8, Mrpl2, Klc4, Commd1, Ints10, Sdad1, Nol12, Nek4, Trnt1, Ppih, Ddx49, Cope, Oser1, Dhx37,
Ints1, Polr3b, Usp36, Rgl1, Nudt1, Mpc2, Dcaf6, Gar1, Zfp623, Ccna2, Asf1b, Atad2, Opa1, Mrpl21, Ighmbp2, Cwf19l1, Pcid2, Cul4a, Xab2, Pet100, Gmfb, Tbl3, Pdcd11, Atp5mk, Rrp12,
Aacs, Zfp846, Rab33b, Tmem183a, Birc6, Amz2, Tchp, Nelfa, Ifrd2, Usp16, Tmco1, Gtf3c2, Dhx35, Bms1, Calm3, Arpc5, Pa2g4, Aaas, Sf3b2, Taok2, Smim14, Orc5, Aopep, Usp2, Galk2,
Lrrc57, Haus2, Shq1, Nop58, Cct2, Ddx56, Ddx19a, Zfp317, Psmc4, Zfp113, Zdhhc12, Odad4, Polr3h, Ccnt2, Abcf2, Rnf166, Ctu2, Noc3l, Poc5, Zfp655, Znhit6, Ifnar1, Dhrs13, Tfpt, Prpf31,
Timm44, Rer1, Morn1, Rbsn, Klhl20, Fitm2, Tatdn2, Dars2, Cluh, Sgo2a, Ddx27, Cast, Ep400, Ciao3, Gm13288, Fam193a, Ipo8, Cwc25, Prdm4, Nfat5, Shcbp1, Xpc, Lsm3, Timm17a, Pold3,
Shmt1, Rc3h2, Tmem222, Coa7, Sft2d1, Frg1, Polr1f, Gins3, Nsfl1c, Ddost, Secisbp2, Utp15, Ankra2, Hk1, Eif3d, Zscan20, Ccdc174, Azin1, Ubxn1, Crem, Myl6b, Ess2, Trap1, Psmb6, Nceh1,
Bloc1s5, Spring1, Rnft2, D8Ertd738e, Gpatch2l, Tox4, Rab2b, Tfrc, Mvk, Mmab, Pitrm1, Oasl1, Rangap1, Brd3os, Snrnp27, Nol11, Ndufa10, Tmem39a, Ddx18, Cmss1, Parl, Ufsp2, Cfap96, Tsga10, Gtf2b,
Them4, Ltn1, Sil1, Rps19bp1, Nol10, Tmem209, Ssmem1, Mrpl4, Ipo11, Pld3, 2310022A10Rik, Nufip1, Gpalpp1, Snx17, Eif2b4, Siral2, Ndufa5, Asb15, Mrpl39, Med4, Bacc1, Pole4, Actr3, Ttc27, Ing4,
Tdp1, Efcab11, Prmt7, Ccar1, Drg2, Chordc1, Adrm1, Crnkl1, Cfap61, Akap10, H4c3, Utp23, Ost4, Ndufb6, Pcx, Amdhd2, Msmo1, Hemk2, Psph, Cct6a, Mdh1b, Fastkd2, Guf1, Cherp, Mrps17,
Fam149b, Ecd, Brpf1, Birc2, Ttll13, Aftph, Vamp4, Zfp13, Parp2, Cutc, Cox15, Rpl37, Zfp658, Mettl14, Cep152, Cct8, Napa, Heatr1, Smn1, Tmem129, Tacc3, Xpnpep3, St13, Letmd1, Sgta,
Txn2, Copg1, Ttc4, Cops4, Clcn3, Cops2, Tmem250, Tomm40, Hsf1, Bop1, Eif4b, Ptcd2, Mrps27, Strn, Rnf7, Mad2l1, Cenps, Scfd1, Sfr1, Wdr7, Eif2b3, Wdr73, Bard1, Cyp51, Psmd9,
Ddx10, Cacng3, Arfgap2, Caap1, Timcc, Med20, Gm20517, Bysl, Tmem203, Sugp2, Smg8, Ndor1, Cyb5b, Armc6, Washc2, Map3k7, Ppib, Hexim2, Kbtbd3, Aasdhppt, Kdm3a, Vps28, Dnpep, Vrk1, Urgcp,
Cfap298, Cog2, Chfr, Polr2k, Srpra, Foxred1, Ppig, Ddx41, Stk38l, Psmd8, Zup1, Ankrd37, Smndc1, Ptcd1, Cpsf4, Abtb1, Metap1d, Cox7a2, Mrpl10, Lrrc46, Phf7, Bap1, Saxo2, Ppp4r3b, Dnajc13,
M6pr, Pip4p1, Ccni, 2010109A12Rik, Rpl21, Ap1ar, Mettl25, Cdk13, Ccdc59, Stoml2, Srp19, Ubxn4, Atic, Trp53rkb, Get1, Zfp512, Pak1ip1, Cox5b, Tprkb, Nat8f1, Nudt9, Zfp90, Rnf149, Ilf3, Map4k1,
Eif3k, Rbm25, Taf4b, Tpp2, Tbc1d13, Acy1, Akr1b1, Polr3f, Dzank1, Ppme1, C2cd3, Trub2, Lrp11, Fam227b, Dtwd1, Rab5a, Mtres1, Ube2f, Ap4e1, Lclat1, Gcc1, Ddx11, Rmdn3, Creld2, Alg12,
Adh5, A430005L14Rik, Mrps31, Ppat, Paics, Smpd4, Tomm40l, Spop, Mapk14, Pisd, Rad50, Rfc1, Zfp560, Sec24a, Mrpl35, Nip7, Cog8, Arhgap11a, Unc50, Rheb, Coa5, Rpl15, Nkiras1, Ttc32, Ckap2l,
Upf3a, Tufm, Rpp14, Htd2, Cnot4, Raly, Ppil4, Ggct, Thada, Limk2, Rbm42, Cops7a, Tonsl, Nvl, Edrf1, Riok1, Cage1, Sac3d1, Zfp688, Kif18a, Rnf185, Mrps16, Taf3, Nop14, Grk4,
Hibadh, Pold1, Mrpl17, Mien1, Zgrf1, Prkab1, Neu1, Larp7, Usp19, Bsdc1, Aars2, Sh3bp5, G3bp2, Cenpa, Ptgr2, Psma6, Ccdc134, Mad2l1bp, Ppp1r8, Tomm22, Ddx52, Hsd17b7, Stard9, Phb2, Mcoln1,
Emg1, Kptn, Rps3a1, Cwc22, Tssc4, Palb2, Dctn5, 1700030J22Rik, Snx15, Atp5mc2, Neil1, Hat1, Anapc11, Alyref, 1810055G02Rik, Irf2, Kdm4d, Cwc15, Surf6, Uhrf1, Wdr53, Fbxo45, Pofut2, Tfg, Agk,
Zfp707, Slc25a16, Mmaa, Nsmce1, Snrnp48, Virma, Dhcr7, C2cd5, Phf5a, Aco2, Rsad1, Dctpp1, Ndel1, Snrpg, Prr14l, Hexb, Gna11, Coa4, C87436, Herpud2, Rpl23, Efl1, Lcorl, Tcf25, Parn,
Zbtb40, Lrrc51, Pdp1, Trak2, Edc4, Dus1l, Ttc1, Scfd2, Oxnad1, Dph3, Tef, Gaa, Fancc, Mettl4, Caprin2, Suco, Pcnx4, Por, Pinx1, Capn10, Smim8, Ybey, Mcm3ap, Tbccd1, Dnajb11,
Vamp1, Tex14, Abhd4, Gprin1, Usp42, Pigo, Gpatch4, Ciz1, Chmp5, Bag1, Apoa2, Cks2, Vps4b, Ddx46, Spice1, Rnaseh1, Tomm6, Rubcn, Chmp1b, Baz1b, Lsm2, Serf2, Sfi1, Tsc22d4, Rad1,
Brix1, Exoc5, Ap5m1, Rexo5, Eri2, Mrpl1, Pygo2, Slc61a1, Denr, Colgalt1, Nfx1, Tsr3, Gnptg, Tph2, Slc25a32, Dcaf13, Haus5, Ap2s1, Tmem184c, Pigc, 4930558K02Rik, Klhl12, Fam3c, Gtpbp4, Exosc4,
Atg16l2, Vps11, Lss, Kif11, Casc3, Dnajb12, Polr3a, Rpf2, Med17, Snrpe, Tesk1, Efcab14, Ccnt1, Prkar1b, Dnaaf5, Tpt1, Dffb, Cep104, Btrc, Ergic3, Bcl2l13, 6430550D23Rik, Ubn2, Triap1, Tab1,
Senp5, Gatc, Mettl13, Rrm1, Ift172, Ndufaf5, Esf1, Tvp23b, Sh3gl1, Xrcc6, Desi1, Ranbp6, Hnrnpf, Ccp110, Kat8, Eif3h, Cdadc1, Ikzf5, Acadsb, Wdr55, Hspa12a, Eno4, Tmem181a, Nsun6, Entpd6
